antiphospholipid syndrome
Danio rerio, Alliance of Genome Resources disease annotations

An autoimmune disease that is characterized by recurrent venous or arterial thrombosis and/or fetal losses associated with characteristic elevated levels of antibodies directed against membrane anionic phospholipids (anticardiolipin).

Identifier: DOID:2988
Synonyms: Anti Phospholipid Antibody Syndrome; Antiphospholipid Antibody Syndrome; antiphospholipid antibody syndromes; anti phospholipid syndrome; APS; Hughes syndrome
Parent terms: is a autoimmune disease of cardiovascular system; is a syndrome
Evidence codes: IEA electronic annotation

Associated genes (22):
- ccl35.1 (chemokine (C-C motif) ligand 35, duplicate 1): marker via orthology, IEA based on CCL5 (Hsa)
- zgc:123107 (zgc:123107): implicated via orthology, IEA based on HLA-DQA1 (Hsa)
- crp4 (C-reactive protein 4): implicated via orthology, IEA based on CRP (Hsa)
- crp3 (C-reactive protein 3): implicated via orthology, IEA based on CRP (Hsa)
- mhc2dgb (major histocompatibility complex class II DGB gene): implicated via orthology, IEA based on HLA-DQB1 (Hsa), HLA-DRB1 (Hsa)
- apcs (amyloid P component, serum): implicated via orthology, IEA based on CRP (Hsa)
- proca (protein C (inactivator of coagulation factors Va and VIIIa), a): implicated via orthology, IEA based on PROC (Hsa)
- ccl35.2 (chemokine (C-C motif) ligand 35, duplicate 2): marker via orthology, IEA based on CCL5 (Hsa)
- mhc2daa (major histocompatibility complex class II DAA gene): implicated via orthology, IEA based on HLA-DQA1 (Hsa)
- plat (plasminogen activator, tissue): implicated via orthology, IEA based on PLAT (Hsa)
- crp7 (C-reactive protein 7): implicated via orthology, IEA based on CRP (Hsa)
- si:busm1-194e12.8 (si:busm1-194e12.8): implicated via orthology, IEA based on HLA-DQA1 (Hsa)
- cxcl8b.3 (C-X-C motif chemokine ligand 8b, tandem duplicate 3): marker via orthology, IEA based on PPBP (Hsa)
- cd40lg (CD40 ligand): implicated via orthology, IEA based on CD40LG (Hsa)
- crp6 (C-reactive protein 6): implicated via orthology, IEA based on CRP (Hsa)
- ntd5 (ntl-dependent gene 5): implicated via orthology, IEA based on APOH (Hsa)
- mhc2dab (major histocompatibility complex class II DAB gene): implicated via orthology, IEA based on HLA-DQB1 (Hsa), HLA-DRB1 (Hsa)
- mhc2dga (major histocompatibility complex class II DGA gene): implicated via orthology, IEA based on HLA-DQA1 (Hsa)
- mhc2dbb (major histocompatibility complex class II DBB gene): implicated via orthology, IEA based on HLA-DQB1 (Hsa), HLA-DRB1 (Hsa)
- mhc2dcb (major histocompatibility complex class II DCB gene): implicated via orthology, IEA based on HLA-DQB1 (Hsa), HLA-DRB1 (Hsa)
- crp5 (c-reactive protein, pentraxin-related 5): implicated via orthology, IEA based on CRP (Hsa)
- mhc2d8.45b1 (major histocompatibility complex class II d8.45b1): implicated via orthology, IEA based on HLA-DQB1 (Hsa), HLA-DRB1 (Hsa)
